Organism: Mus musculus
Source: Alliance of Genome Resources disease annotations
Evidence codes: IEA electronic annotation; TAS traceable author statement

Associated genes (1):
- Cacna1g (calcium channel, voltage-dependent, T type, alpha 1G subunit): implicated, TAS (Cacna1g<em1Ftan>) PMID:31229688 | implicated via orthology, IEA based on CACNA1G (Hsa)

Disease: cerebellar ataxia type 42
An autosomal dominant cerebellar ataxia characterized by gait instability, dysarthria, nystagmus, and saccadic pursuits with variable age of onset and severity and slow progression that has material basis in heterozygous mutation of the CACNA1G gene on chromosome 17q21.
Identifier: DOID:0111742
Synonyms: CACNA1G-RELATED DISORDERS; SCA42; spinocerebellar ataxia 42; SPINOCEREBELLAR ATAXIA TYPE 42
Parent terms: is a autosomal dominant cerebellar ataxia
